# MYOD1 (myogenic differentiation 1) (part 2 of 9)

Organism: Homo sapiens
Source: GTRD 20.06
Method: at least one ChIP-seq meta-cluster of the factor in the promoter, -1000 to +100 bp from the transcription start site

Bound genes, continued:
ANXA11, ANXA2, ANXA2R, ANXA2R-AS1, ANXA3, ANXA4, ANXA5, ANXA6, ANXA7, ANXA8L1, ANXA9, AOAH, AOC3, AOC4P, AOPEP, AOX1, AOX2P, AP000282.1, AP000317.1, AP000345.2, AP000347.2, AP000350.5, AP000355.1, AP000424.2, AP000547.3,
AP000640.1, AP000692.2, AP000697.1, AP000722.1, AP000757.2, AP000769.2, AP000777.1, AP000781.1, AP000821.1, AP000842.1, AP000864.1, AP000892.1, AP000894.3, AP000894.4, AP000911.1, AP000915.1, AP000936.1, AP000941.1, AP001007.2, AP001007.3, AP001021.3, AP001025.1, AP001043.1, AP001046.1, AP001062.2,
AP001063.1, AP001099.1, AP001107.2, AP001107.3, AP001107.5, AP001109.1, AP001160.2, AP001160.3, AP001172.2, AP001178.1, AP001178.2, AP001189.5, AP001198.2, AP001267.1, AP001267.2, AP001267.4, AP001269.4, AP001363.2, AP001412.1, AP001432.1, AP001434.1, AP001437.1, AP001442.1, AP001453.1, AP001453.2,
AP001469.3, AP001476.2, AP001496.2, AP001527.1, AP001596.2, AP001619.1, AP001625.2, AP001628.2, AP001893.3, AP001922.6, AP001972.4, AP002008.1, AP002358.1, AP002360.2, AP002433.1, AP002478.2, AP002761.4, AP002768.1, AP002770.1, AP002807.1, AP002840.2, AP003027.1, AP003068.1, AP003068.3, AP003100.1,
AP003119.1, AP003119.3, AP003385.3, AP003393.1, AP003396.3, AP003419.2, AP003419.3, AP003469.3, AP003476.1, AP003500.1, AP003501.1, AP003559.1, AP003717.1, AP004550.1, AP004609.1, AP004609.3, AP005121.1, AP005131.3, AP005137.2, AP005264.1, AP005329.2, AP005329.3, AP005432.1, AP005482.2, AP006287.2,
AP006333.1, AP006545.1, AP006621.1, AP1AR, AP1B1, AP1G1, AP1G2, AP1M1, AP1M2, AP1S1, AP1S2, AP1S3, AP2A1, AP2A2, AP2B1, AP2M1, AP2S1, AP3B1, AP3B2, AP3D1, AP3M1, AP3M2, AP3S1, AP3S2, AP4B1,
AP4E1, AP4M1, AP4S1, AP5B1, AP5M1, AP5S1, AP5Z1, APAF1, APBA1, APBA2, APBA3, APBB1, APBB2, APBB3, APC, APC2, APCDD1, APCDD1L-DT, APEH, APEX1, APEX2, APH1A, APH1B, API5, APIP,
APLF, APLN, APLP1, APLP2, APMAP, APOA2, APOA5, APOB, APOBEC1, APOBEC2, APOBEC3B, APOBEC3G, APOBEC3H, APOBEC4, APOD, APOE, APOL2, APOL6, APOLD1, APOLTP, APOM, APOO, APOOL, APP, APP-DT,
APPBP2, APPL1, APPL2, APRG1, APRT, APTR, APTX, AQP1, AQP3, AQP5, AQP5-AS1, AQP6, AQP7, AQP8, AQR, ARAF, ARAP1, ARAP2, ARAP3, ARB2A, ARC, ARCN1, AREG, AREL1, ARF1,
ARF3, ARF4, ARF5, ARF6, ARFGAP1, ARFGAP2, ARFGAP3, ARFGEF1, ARFGEF1-DT, ARFGEF2, ARFGEF3, ARFIP1, ARFIP2, ARFRP1, ARG2, ARGLU1, ARHGAP1, ARHGAP10, ARHGAP11A, ARHGAP11B-DT, ARHGAP12, ARHGAP15, ARHGAP17, ARHGAP18, ARHGAP19,
ARHGAP19-SLIT1, ARHGAP20, ARHGAP21, ARHGAP22, ARHGAP23, ARHGAP24, ARHGAP25, ARHGAP26, ARHGAP27, ARHGAP28, ARHGAP29, ARHGAP29-AS1, ARHGAP31, ARHGAP31-AS1, ARHGAP32, ARHGAP33, ARHGAP4, ARHGAP40, ARHGAP42, ARHGAP42-AS1, ARHGAP44, ARHGAP44-AS1, ARHGAP45, ARHGAP5, ARHGAP6,
ARHGAP8, ARHGAP9, ARHGDIA, ARHGDIB, ARHGDIG, ARHGEF1, ARHGEF10, ARHGEF10L, ARHGEF11, ARHGEF12, ARHGEF16, ARHGEF17, ARHGEF17-AS1, ARHGEF18, ARHGEF19, ARHGEF2, ARHGEF2-AS1, ARHGEF2-AS2, ARHGEF25, ARHGEF26, ARHGEF26-AS1, ARHGEF28, ARHGEF3, ARHGEF33, ARHGEF37,
ARHGEF39, ARHGEF4, ARHGEF40, ARHGEF6, ARHGEF7, ARHGEF7-AS2, ARHGEF9, ARID1A, ARID1B, ARID2, ARID3A, ARID3B, ARID3C, ARID4A, ARID5A, ARID5B, ARIH1, ARIH2, ARK2C, ARK2N, ARL1, ARL10, ARL13B, ARL14EP, ARL14EPL,
ARL15, ARL16, ARL17A, ARL17B, ARL2, ARL2-SNX15, ARL2BP, ARL3, ARL4A, ARL4C, ARL4D, ARL5A, ARL5AP3, ARL5B, ARL5C, ARL6, ARL6IP1, ARL6IP4, ARL6IP5, ARL6IP6, ARL8A, ARL8B, ARLN, ARMC1, ARMC10,
ARMC2, ARMC5, ARMC6, ARMC7, ARMC8, ARMC9, ARMCX1, ARMCX2, ARMCX3, ARMCX4, ARMCX5, ARMCX5-GPRASP2, ARMCX6, ARMH1, ARMH3, ARMH4, ARNT, ARNT2, ARNT2-AS3, ARNT2-DT, ARPC1A, ARPC1B, ARPC2, ARPC3, ARPC4,
ARPC4-TTLL3, ARPC5, ARPC5L, ARPIN, ARPIN-AP3S2, ARPP19, ARPP21, ARRB1, ARRB2, ARRDC1, ARRDC1-AS1, ARRDC2, ARRDC3, ARRDC3-AS1, ARRDC4, ARSA, ARSB, ARSF, ARSG, ARSI, ARSJ, ARSK, ARSL, ART1, ART5,
ARTN, ARV1, ARVCF, AS3MT, ASAH1, ASAH2B, ASAP1, ASAP2, ASAP3, ASB1, ASB10, ASB12, ASB13, ASB16, ASB16-AS1, ASB18, ASB2, ASB4, ASB5, ASB6, ASB7, ASB8, ASCC1, ASCC2, ASCC3,
ASCL2, ASF1A, ASF1B, ASGR1, ASH1L, ASH2L, ASIC1, ASIC2, ASIC3, ASIC4, ASL, ASMER1, ASNS, ASNSD1, ASNSP3, ASPDH, ASPG, ASPH, ASPHD1, ASPHD2, ASPM, ASPNAT, ASPSCR1, ASRGL1, ASS1,
ASS1P7, ASTE1, ASTILCS, ASTL, ASTN2, ASXL1, ASXL2, ASXL3, ATAD1, ATAD2, ATAD2B, ATAD3A, ATAD3B, ATAD3C, ATAD5, ATAT1, ATE1, ATF1, ATF2, ATF3, ATF4, ATF5, ATF6, ATF6-DT, ATF6B,
ATF7, ATF7-NPFF, ATF7IP, ATF7IP2, ATG10, ATG101, ATG12, ATG13, ATG14, ATG16L1, ATG16L2, ATG2A, ATG2B, ATG3, ATG4A, ATG4B, ATG4C, ATG4D, ATG5, ATG7, ATG9A, ATG9B, ATIC, ATL1, ATL2,
ATL3, ATM, ATMIN, ATN1, ATOH7, ATOH8, ATOSA, ATOSB, ATOX1, ATP10A, ATP10A-DT, ATP10D, ATP11A, ATP11A-AS1, ATP11B, ATP11C, ATP12A, ATP13A1, ATP13A2, ATP13A3, ATP13A4, ATP13A5, ATP1A1, ATP1A1-AS1, ATP1A3,
ATP1B1, ATP1B2, ATP1B3, ATP23, ATP2A1, ATP2A1-AS1, ATP2A2, ATP2A3, ATP2B1, ATP2B1-AS1, ATP2B2, ATP2B3, ATP2C1, ATP2C2, ATP2C2-AS1, ATP4A, ATP4B, ATP5F1A, ATP5F1B, ATP5F1C, ATP5F1D, ATP5F1E, ATP5IF1, ATP5MC1, ATP5MC2,
ATP5MC3, ATP5ME, ATP5MF, ATP5MF-PTCD1, ATP5MG, ATP5MGP3, ATP5MJ, ATP5MK, ATP5PB, ATP5PD, ATP5PF, ATP5PO, ATP6AP1, ATP6AP1-DT, ATP6AP2, ATP6V0A1, ATP6V0A2, ATP6V0A4, ATP6V0B, ATP6V0C, ATP6V0D1, ATP6V0D1-DT, ATP6V0E1, ATP6V0E2, ATP6V0E2-AS1,
ATP6V1A, ATP6V1B1, ATP6V1B1-AS1, ATP6V1B2, ATP6V1C1, ATP6V1C2, ATP6V1D, ATP6V1E1, ATP6V1E2, ATP6V1F, ATP6V1G1, ATP6V1G1P2, ATP6V1G1P5, ATP6V1G2, ATP6V1G2-DDX39B, ATP6V1H, ATP7A, ATP7B, ATP8A1, ATP8A2, ATP8B1-AS1, ATP8B2, ATP8B3, ATP8B4, ATP9A,
ATP9B, ATPAF1, ATPAF2, ATPSCKMT, ATR, ATRAID, ATRN, ATRNL1, ATRX, ATXN1, ATXN10, ATXN1L, ATXN2, ATXN2-AS, ATXN2L, ATXN3, ATXN7, ATXN7L1, ATXN7L2, ATXN7L3, ATXN7L3B, AUH, AUNIP, AUP1, AURKA,
AURKAIP1, AURKB, AUTS2, AVEN, AVIL, AVL9, AVPI1, AVPR1B, AVPR1B-DT, AVPR2, AXDND1, AXIN1, AXIN2, AXL, AZGP1, AZGP1P1, AZGP1P2, AZI2, AZIN1, AZIN2, AZU1, AZU1P1, B2M, B3GALNT1, B3GALNT2,
B3GALT2, B3GALT4, B3GALT5, B3GALT6, B3GALT9, B3GAT3, B3GLCT, B3GNT2, B3GNT4, B3GNT5, B3GNT7, B3GNT8, B3GNT9, B3GNTL1P1, B4GALNT1, B4GALNT2, B4GALNT3, B4GALNT4, B4GALT1, B4GALT2, B4GALT3, B4GALT4, B4GALT5, B4GALT6, B4GALT7,
B4GAT1, B4GAT1-DT, B9D1, B9D2, BAALC, BABAM1, BABAM2, BACC1, BACE1, BACE2, BACH2, BAD, BAG1, BAG2, BAG3, BAG4, BAG5, BAG6, BAHCC1, BAHD1, BAIAP2, BAIAP2-DT, BAIAP2L1, BAIAP2L2, BAIAP3,
BAK1, BAMBI, BANF1, BANK1, BANP, BAP1, BARD1, BARHL1, BARHL2, BARX1, BARX1-DT, BARX2, BASP1, BASP1-AS1, BATF2, BAX, BAZ1A, BAZ1A-AS1, BAZ1B, BAZ2A, BAZ2B, BAZ2B-AS1, BBC3, BBIP1, BBLN,
BBOF1, BBS1, BBS10, BBS12, BBS2, BBS4, BBS5, BBS7, BBS7-DT, BBS9, BBX, BCAM, BCAN, BCAN-AS2, BCAP29, BCAR1, BCAR3, BCAS1, BCAS2, BCAS3, BCAS4, BCAT1, BCAT2, BCCIP, BCDIN3D,
BCDIN3D-AS1, BCHE, BCKDHA, BCKDHB, BCKDK, BCL10, BCL11A, BCL11B, BCL2, BCL2L1, BCL2L1-AS1, BCL2L10, BCL2L11, BCL2L12, BCL2L13, BCL2L14, BCL2L2, BCL2L2-PABPN1, BCL3, BCL6, BCL7A, BCL7B, BCL7C, BCL9, BCL9L,
BCLAF1, BCO1, BCO2, BCOR, BCORL1, BCR, BCRP2, BCRP3, BCRP4, BCS1L, BDH1, BDKRB1, BDKRB2, BDNF, BDNF-AS, BDP1, BEAN1, BEAN1-AS1, BECN1, BEGAIN, BEND3, BEND4, BEND6, BEND7, BEST1,
BEST3, BET1, BET1L, BEX2, BEX3, BEX4, BFAR, BFSP1, BGLAP, BGN, BHLHA15, BHLHE22-AS1, BHLHE40, BHLHE40-AS1, BHLHE41, BHMT2, BICC1, BICD1, BICD1-AS1, BICD2, BICDL1, BICDL2, BICRA, BICRA-AS2, BICRAL,
BID, BIK, BIN1, BIN3, BIRC2, BIRC3, BIRC5, BIRC6, BIRC7, BISPR, BIVM, BKGD, BLACAT1, BLACE, BLCAP, BLM, BLMH, BLOC1S1, BLOC1S2, BLOC1S3, BLOC1S4, BLOC1S5, BLOC1S5-TXNDC5, BLOC1S6, BLTP1,
BLTP2, BLTP3A, BLTP3B, BLTP3B-DT, BLVRA, BLVRB, BLZF1, BMAL1, BMERB1, BMF, BMI1, BMP1, BMP2, BMP2K, BMP2K-DT, BMP3, BMP4, BMP7, BMP8A, BMP8B, BMPER, BMPR1A, BMPR1B, BMPR2, BMS1,
BMS1P1, BMS1P4, BMS1P4-AGAP5, BNC1, BNC2, BNC2-AS1, BNIP1, BNIP2, BNIP3, BNIP3L, BNIP3P10, BNIP3P14, BNIP3P25, BNIP3P26, BNIP3P40, BNIP3P45, BNIP3P8, BOC, BOD1, BOD1L1, BOK, BOLA1, BOLA3, BOLA3-DT, BOLL,
BOP1, BORA, BORCS5, BORCS7, BORCS8, BPGM, BPHL, BPI, BPIFA2, BPIFB3, BPIFB6, BPNT1, BPNT2, BPNT2P1, BPTF, BRAF, BRAP, BRAT1, BRCA1, BRCA2, BRCC3, BRD1, BRD10, BRD2, BRD3,
BRD3OS, BRD4, BRD7, BRD7P1, BRD8, BRD9, BRDT, BRF1, BRF2, BRI3, BRI3BP, BRICD5, BRINP2, BRINP3, BRINP3-DT, BRIP1, BRIX1, BRK1, BRME1, BRMS1, BRMS1L, BROX, BRPF1, BRPF3, BRSK1,
BRSK2, BRWD1, BRWD1P3, BRWD3, BSCL2, BSDC1, BSG, BSN, BSN-DT, BSNDP4, BSPH1, BSPRY, BST1, BST2, BTAF1, BTBD1, BTBD10, BTBD18, BTBD19, BTBD2, BTBD3, BTBD3-AS1, BTBD6, BTBD7, BTBD8,
BTBD9, BTD, BTF3, BTF3L4, BTF3P14, BTG1, BTG2, BTG2-DT, BTG3, BTG3-AS1, BTK, BTN2A1, BTN2A3P, BTN3A2, BTNL12P, BTNL8, BTNL9, BTRC, BUB1, BUB1B, BUB3, BUD13, BUD13-DT, BUD23, BUD31,
BX255923.1, BX284656.1, BX284656.2, BX284668.6, BX322234.2, BX323046.1, BX470209.1, BX649601.1, BYSL, BZW1, BZW1-AS1, BZW2, C10orf143, C10orf53, C10orf55, C10orf62, C10orf67, C10orf67-AS1, C10orf71, C10orf88, C10orf88B, C10orf90, C10orf95-AS1, C11orf16, C11orf21,
C11orf24, C11orf52, C11orf58, C11orf65, C11orf68, C11orf71, C11orf91, C11orf96, C11orf98, C11orf98P3, C12orf43, C12orf56, C12orf57, C12orf60, C12orf75, C12orf76, C14orf119, C14orf132, C14orf39, C14orf93, C15orf40, C15orf61, C15orf62, C16orf46, C16orf86,
C16orf89, C16orf95, C16orf95-DT, C17orf100, C17orf113, C17orf114, C17orf58, C17orf67, C17orf75, C18orf15, C18orf32, C18orf54, C19orf12, C19orf25, C19orf38, C19orf44, C19orf47, C19orf48P, C19orf53, C19orf67, C19orf73, C19orf81, C1D, C1GALT1, C1GALT1C1,
C1GALT1C1L, C1orf105, C1orf116, C1orf122, C1orf159, C1orf167, C1orf174, C1orf185, C1orf198, C1orf21, C1orf21-DT, C1orf216, C1orf220, C1orf35, C1orf50, C1orf52, C1orf53, C1orf54, C1orf56, C1orf74, C1orf94, C1QA, C1QBP, C1QL1, C1QL3,
C1QL4, C1QTNF1, C1QTNF1-AS1, C1QTNF2, C1QTNF3, C1QTNF4, C1QTNF5, C1QTNF6, C1QTNF9B, C1R, C1RL, C1RL-AS1, C1S, C2, C20orf141, C20orf203, C20orf204, C20orf96, C21orf58, C21orf91, C22orf23, C22orf31, C22orf39, C22orf46P, C2CD2,
C2CD2L, C2CD3, C2CD4C, C2CD5, C2orf15, C2orf42, C2orf68, C2orf69, C2orf72, C2orf76, C2orf78, C2orf92, C3AR1, C3orf18, C3orf22, C3orf38, C3orf52, C3orf62, C3orf70, C3orf80, C3P1, C4orf33, C4orf36, C4orf46, C4orf50,
C4orf51, C4orf54, C5, C5AR1, C5AR2, C5orf15, C5orf22, C5orf24, C5orf34, C5orf46, C5orf47, C5orf52, C5orf63, C6, C6orf118, C6orf120, C6orf132, C6orf136, C6orf141, C6orf15, C6orf47, C6orf52, C6orf58, C6orf62, C7,
C7orf25, C7orf33, C7orf57, C8G, C8orf33, C8orf34, C8orf34-AS1, C8orf44, C8orf48, C8orf58, C8orf76, C8orf82, C8orf88, C9, C9orf163, C9orf40, C9orf43, C9orf50, C9orf72, C9orf78, C9orf85, CA11, CA12, CA13, CA14,
CA2, CA4, CA5B, CA5BP1, CA8, CA9, CAAP1, CAB39, CAB39L, CABCOCO1, CABIN1, CABLES1, CABLES2, CABP1, CABP4, CABYR, CACFD1, CACHD1, CACNA1A, CACNA1B-AS2, CACNA1D, CACNA1E, CACNA1F, CACNA1G, CACNA1H,
CACNA1S, CACNA2D1, CACNA2D1-AS1, CACNA2D3-AS1, CACNA2D4, CACNB1, CACNB2, CACNB3, CACNG1, CACNG2, CACNG6, CACNG7, CACNG8, CACTIN, CACTIN-AS1, CACUL1, CACYBP, CAD, CADM1, CADM2, CADM4, CADPS2, CAGE1, CALB2, CALCA,
CALCB, CALCOCO1, CALCOCO2, CALCR, CALCRL, CALD1, CALHM1, CALHM2, CALHM4, CALHM5, CALHM6, CALM1, CALM2, CALM3, CALML6, CALR, CALR3, CALU, CALY, CAMK1, CAMK1D, CAMK2A, CAMK2B, CAMK2D, CAMK2G,
CAMK2N1, CAMK2N2, CAMK4, CAMKK1, CAMKK2, CAMKMT, CAMKV, CAMLG, CAMSAP1, CAMSAP2, CAMSAP3, CAMTA1, CAMTA2, CAND1, CAND2, CANT1, CANX, CAP1, CAP1P2, CAP2, CAPG, CAPN1, CAPN1-AS1, CAPN10, CAPN10-DT,
CAPN11, CAPN12, CAPN14, CAPN15, CAPN2, CAPN3, CAPN5, CAPN7, CAPNS1, CAPNS1P1, CAPRIN1, CAPRIN2, CAPS, CAPS2, CAPSL, CAPSL-DT, CAPZA1, CAPZA2, CAPZB, CARD10, CARD11, CARD14, CARD19, CARD6, CARD8,
CARD8-AS1, CARD9, CARF, CARHSP1, CARHSP1-DT, CARM1, CARMIL1, CARMIL2, CARMIL3, CARNMT1, CARNS1, CARS1, CARS2, CASC11, CASC18, CASC2, CASC3, CASD1, CASK, CASKIN2, CASP2, CASP3, CASP4, CASP6, CASP7,
CASP8, CASP8AP2, CASP9, CAST, CASTOR1, CASTOR2, CASTOR3P, CASZ1, CAT, CATSPER1, CATSPER2P1, CATSPERD, CATSPERE, CATSPERG, CATSPERQ, CATSPERT, CATSPERZ, CAV1, CAV2, CAV2-DT, CAV3, CAVIN2, CAVIN3, CAVIN4, CBARP,
CBFA2T2, CBFA2T3, CBFB, CBL, CBLB, CBLL1, CBLL1-AS1, CBLN1, CBLN2, CBLN3, CBR1, CBR3-AS1, CBR4, CBX1, CBX2, CBX3, CBX3P2, CBX4, CBX5, CBX6, CBX7, CBX8, CBY1, CC2D1A, CC2D1B,
CC2D2A, CC2D2B, CCAR1, CCAR2, CCBE1, CCDC102A, CCDC102B, CCDC106, CCDC107, CCDC110, CCDC112, CCDC116, CCDC117, CCDC12, CCDC121, CCDC122, CCDC124, CCDC125, CCDC126, CCDC127, CCDC13, CCDC13-AS2, CCDC134, CCDC136, CCDC137,
CCDC137P1, CCDC138, CCDC14, CCDC140, CCDC141, CCDC142, CCDC144A, CCDC144CP, CCDC144NL, CCDC146, CCDC148, CCDC149, CCDC15, CCDC150, CCDC154, CCDC157, CCDC159, CCDC160, CCDC162P, CCDC163, CCDC169, CCDC169-SOHLH2, CCDC170, CCDC171, CCDC172,
CCDC174, CCDC175, CCDC177, CCDC178, CCDC18, CCDC180, CCDC181, CCDC183, CCDC183-AS1, CCDC184, CCDC185, CCDC186, CCDC190, CCDC191, CCDC195, CCDC22, CCDC24, CCDC25, CCDC27, CCDC28A, CCDC28A-AS1, CCDC28B, CCDC3, CCDC30, CCDC32,
CCDC33, CCDC33-AS1, CCDC34, CCDC38, CCDC39-AS1, CCDC40, CCDC42, CCDC43, CCDC47, CCDC50, CCDC51, CCDC57, CCDC59, CCDC6, CCDC61, CCDC62, CCDC63, CCDC66, CCDC68, CCDC69, CCDC7, CCDC71, CCDC71L, CCDC74A, CCDC74B,
CCDC74BP1, CCDC77, CCDC78, CCDC8, CCDC80, CCDC82, CCDC83, CCDC85A, CCDC85C, CCDC86, CCDC86P2, CCDC87, CCDC88A, CCDC88B, CCDC88C, CCDC88C-DT, CCDC9, CCDC90B, CCDC91, CCDC92, CCDC92B, CCDC93, CCDC97, CCDC9B, CCER1,
CCER2, CCHCR1, CCK, CCKBR, CCL19, CCL20, CCL21, CCL23, CCL24, CCL28, CCL3-AS1, CCL5-AS1, CCM2, CCM2L, CCN1, CCN2, CCN3, CCN4, CCN5, CCN6, CCNA1, CCNA2, CCNB1, CCNB1IP1, CCNB2,
CCNB2P1, CCNB3, CCNC, CCND1, CCND2, CCND3, CCNDBP1, CCNE1, CCNE2, CCNF, CCNG1, CCNG2, CCNH, CCNI, CCNJ, CCNJL, CCNK, CCNL1, CCNL2, CCNO-DT, CCNQ, CCNT1, CCNT2, CCNY, CCNYL1,
CCNYL2, CCP110, CCPG1, CCR10, CCR3, CCR5AS, CCRL2, CCS, CCSAP, CCSER2, CCT2, CCT3, CCT4, CCT5, CCT6A, CCT6B, CCT6P1, CCT6P3, CCT7, CCT8, CCT8L1P, CCZ1, CCZ1B, CCZ1P1, CD101-AS1,
CD109, CD109-AS1, CD151, CD163L1, CD164, CD164L2, CD19, CD200, CD200R1L, CD22, CD24, CD247, CD27-AS1, CD274, CD276, CD28, CD2AP, CD2BP2, CD300LD, CD300LG, CD302, CD320, CD34, CD38, CD4,
CD44, CD44-DT, CD46, CD46P1, CD47, CD55, CD58, CD59, CD6, CD63, CD63-AS1, CD68, CD72, CD79A, CD81, CD81-AS1, CD82, CD83, CD84, CD8A, CD9, CD93, CD96, CD99, CD99P1,
CDA, CDADC1, CDAN1, CDC123, CDC14A, CDC14B, CDC16, CDC20, CDC20-DT, CDC20B, CDC23, CDC25A, CDC25B, CDC25C, CDC26, CDC27, CDC34, CDC37, CDC37L1, CDC37L1-DT, CDC40, CDC42, CDC42BPA, CDC42BPB, CDC42BPG,
CDC42EP1, CDC42EP2, CDC42EP3, CDC42EP4, CDC42EP5, CDC42SE1, CDC42SE2, CDC45, CDC50A, CDC5L, CDC6, CDC7, CDC73, CDCA2, CDCA3, CDCA4, CDCA4P1, CDCA5, CDCA7, CDCA7L, CDCA8, CDCP1, CDH11, CDH13, CDH13-AS2,
CDH15, CDH17, CDH18, CDH2, CDH2-AS1, CDH22, CDH23, CDH24, CDH26, CDH3-AS1, CDH4, CDH7, CDH9, CDHR1, CDHR2, CDHR3, CDIN1, CDIP1, CDIPT, CDIPTOSP, CDK1, CDK10, CDK11A, CDK11B, CDK12,
CDK13, CDK14, CDK15, CDK16, CDK17, CDK18, CDK19, CDK2, CDK20, CDK2AP1, CDK2AP2, CDK3, CDK4, CDK5, CDK5R1, CDK5R2, CDK5RAP1, CDK5RAP2, CDK5RAP3, CDK6, CDK6-AS1, CDK7, CDK8, CDK8P1, CDK9,
CDKL1, CDKL3, CDKL4, CDKL5, CDKN1A, CDKN1B, CDKN1C, CDKN2A, CDKN2AIP, CDKN2B, CDKN2B-AS1, CDKN2C, CDKN2D, CDKN3, CDNF, CDO1, CDON, CDPF1, CDR2, CDR2-DT, CDRT15P3, CDRT4, CDS1, CDS2, CDT1,
CDV3, CDYL, CDYL-AS1, CDYL2, CEACAM1, CEACAM16-AS1, CEACAM21, CEACAM7, CEACAMP7, CEBPA, CEBPA-DT, CEBPB-AS1, CEBPG, CEBPZ, CEBPZOS, CECR2, CECR3, CEDORA, CELA3A, CELA3B, CELF1, CELF2, CELF3, CELF4, CELF5,
CELF6, CELSR1, CELSR2, CELSR3, CEMIP, CEMIP2, CEMP1, CENATAC, CENPA, CENPB, CENPBD1P, CENPC, CENPCP1, CENPE, CENPF, CENPH, CENPI, CENPK, CENPL, CENPM, CENPN, CENPO, CENPP, CENPQ, CENPS,
CENPS-CORT, CENPT, CENPU, CENPV, CENPW, CENPX, CEP104, CEP112, CEP120, CEP126, CEP128, CEP131, CEP135, CEP15, CEP152, CEP162, CEP164, CEP170, CEP170B, CEP19, CEP192, CEP20, CEP250, CEP290, CEP295,
CEP295NL, CEP350, CEP41, CEP43, CEP44, CEP55, CEP57, CEP57L1, CEP63, CEP68, CEP70, CEP72, CEP76, CEP78, CEP83, CEP83-DT, CEP85, CEP85L, CEP89, CEP95, CEP97, CEPT1, CERCAM, CERKL, CEROX1,
CERS1, CERS2, CERS4, CERS5, CERS6, CERS6-AS1, CERT1, CES2, CES3, CES4A, CES5A, CETN2, CETN3, CETN3-AS1, CETP, CFAP100, CFAP119, CFAP141, CFAP144, CFAP157, CFAP184, CFAP184-OT1, CFAP20, CFAP206, CFAP20DC,
CFAP210, CFAP221, CFAP251, CFAP263, CFAP276, CFAP298, CFAP298-TCP10L, CFAP299, CFAP300, CFAP36, CFAP410, CFAP418, CFAP418-AS1, CFAP43, CFAP45, CFAP46, CFAP52, CFAP53, CFAP54, CFAP57, CFAP58, CFAP58-DT, CFAP61, CFAP65, CFAP65-AS1,
CFAP68, CFAP69, CFAP70, CFAP73, CFAP74, CFAP77, CFAP91, CFAP92, CFAP96, CFAP97, CFAP99, CFB, CFDP1, CFH, CFHR3, CFL1, CFL1P1, CFL2, CFLAR, CFLAR-AS1, CFTR, CFTR-AS2, CGAS, CGB1, CGB2,
CGB7, CGGBP1, CGN, CGNL1, CGREF1, CGRRF1, CH25H, CHAC1, CHAC2, CHAD, CHADL, CHAF1A, CHAMP1, CHAT, CHCHD1, CHCHD10, CHCHD2, CHCHD2P11, CHCHD2P5, CHCHD3, CHCHD4, CHCHD5, CHCHD6, CHCHD7, CHCT1,
CHD1, CHD1L, CHD2, CHD3, CHD4, CHD5, CHD6, CHD7, CHD8, CHD9, CHD9NB, CHDH, CHEK1, CHEK2, CHERP, CHFR, CHGA, CHGB, CHI3L2, CHIA, CHIC2, CHID1, CHIT1, CHKA, CHKB,
CHKB-CPT1B, CHKB-DT, CHL1, CHLSN, CHML, CHMP1A, CHMP1AP1, CHMP1B, CHMP2A, CHMP2B, CHMP3, CHMP4A, CHMP4B, CHMP4C, CHMP5, CHMP6, CHMP7, CHN1, CHN2, CHODL, CHORDC1, CHP1, CHP2, CHPF, CHPF2,
CHPT1, CHRAC1, CHRD, CHRDL1, CHRDL2, CHRM1, CHRM1-AS1, CHRM3, CHRM3-AS2, CHRNA1, CHRNA2, CHRNA3, CHRNA4, CHRNA5, CHRNA6, CHRNA7, CHRNA9, CHRNB1, CHRNB2, CHRNB4, CHRND, CHRNE, CHRNG, CHROMR, CHST10,
CHST11, CHST12, CHST13, CHST14, CHST15, CHST2, CHST4, CHST8, CHSY1, CHTF18, CHTF8, CHTOP, CHUK, CHURC1, CHURC1-FNTB, CIAO1, CIAO2A, CIAO2B, CIAO3, CIAPIN1, CIART, CIB1, CIB2, CIB4, CIBAR1,
CIBAR1-DT, CIBAR2, CIC, CIDEA, CIDEB, CIDEC, CIDECP1, CIITA, CILK1, CILP, CILP2, CIMAP1B, CIMAP1C, CIMAP2, CIMAP3, CIMIP1, CIMIP2A, CIMIP2C, CIMIP5, CIMIP6, CINP, CIP2A, CIPC, CIRBP, CIROP,
CIROZ, CIRSR, CISD1, CISD2, CISD3, CISH, CISTR, CIT, CITED1, CITED2, CITED4, CIZ1, CKAP2, CKAP2-DT, CKAP2L, CKAP2LP1, CKAP5, CKB, CKLF, CKLF-CMTM1, CKM, CKMT2, CKMT2-AS1, CKS1B, CKS2,
CLASP1, CLASP2, CLASRP, CLBA1, CLCC1, CLCF1, CLCN1, CLCN2, CLCN3, CLCN4, CLCN5, CLCN6, CLCN7, CLCNKA, CLDN1, CLDN11, CLDN12, CLDN14, CLDN14-AS1, CLDN15, CLDN16, CLDN2, CLDN23, CLDN3, CLDN4,
CLDN5, CLDN6, CLDN7, CLDN9, CLDND1, CLDND1-AS1, CLDND2, CLEC14A, CLEC16A, CLEC18C, CLEC2D, CLEC2L, CLEC4C, CLEC4OP, CLGN, CLHC1, CLIC1, CLIC3, CLIC4, CLIC5, CLINT1, CLIP1, CLIP2, CLIP3, CLIP4,
CLK1, CLK2, CLK3, CLK4, CLMAT3, CLMB, CLMN, CLMP, CLN3, CLN5, CLN6, CLN8, CLN8-AS1, CLNK, CLNS1A, CLOCK, CLP1, CLPB, CLPP, CLPS, CLPSL2, CLPTM1, CLPTM1L, CLPX, CLSPN,
CLSTN1, CLSTN2, CLSTN3, CLTA, CLTB, CLTC, CLTCL1, CLU, CLUH, CLUHP3, CLUL1, CLVS1, CLXN, CLYBL, CMAHP, CMAS, CMBL, CMC1, CMC2, CMC4, CMIP, CMKLR1, CMKLR2, CMPK1, CMPK1P2,
CMPK2, CMTM2, CMTM3, CMTM4, CMTM7, CMTM8, CMTR1, CMTR2, CMYA5, CNBD2, CNBP, CNDP2, CNEP1R1, CNGA1, CNGA3, CNGA4, CNGB1, CNIH1, CNIH2, CNIH3, CNIH3-AS2, CNIH4, CNKSR1, CNKSR2, CNKSR3,
CNMD, CNN1, CNN2, CNN2P6, CNN3, CNNM1, CNNM2, CNNM3, CNNM4, CNOT1, CNOT10, CNOT11, CNOT12, CNOT2, CNOT3, CNOT4, CNOT4P1, CNOT6, CNOT6L, CNOT7, CNOT8, CNOT9, CNP, CNPPD1, CNPY2,
CNPY3, CNPY4, CNR1, CNRIP1, CNST, CNTD1, CNTFR-AS1, CNTLN, CNTN2, CNTN4, CNTN5, CNTN6, CNTNAP1, CNTNAP2, CNTRL, CNTROB, COA1, COA3, COA4, COA5, COA6, COA6-AS1, COA7, COA8, COASY,
COBL, COBLL1, COCH, COG1, COG2, COG3, COG4, COG5, COG6, COG7, COG8, COIL, COL11A1, COL11A2, COL12A1, COL13A1, COL14A1, COL16A1, COL17A1, COL18A1, COL18A1-AS1, COL18A1-AS2, COL19A1, COL1A1, COL1A2,
COL20A1, COL21A1, COL24A1, COL25A1, COL25A1-DT, COL26A1, COL27A1, COL28A1, COL2A1, COL3A1, COL4A1, COL4A2, COL4A2-AS1, COL4A2-AS2, COL4A3, COL4A4, COL5A1, COL5A3, COL6A1, COL6A2, COL6A3, COL6A4P1, COL7A1, COL8A1, COL8A2,
COL9A2, COLCA1, COLEC11, COLGALT1, COLQ, COMMD1, COMMD10, COMMD2, COMMD3, COMMD3-BMI1, COMMD4, COMMD5, COMMD6, COMMD7, COMMD8, COMMD9, COMT, COMTD1, COP1, COPA, COPB1, COPB2, COPB2-DT, COPE, COPG1,
COPG2, COPRS, COPS2, COPS3, COPS4, COPS5, COPS6, COPS7A, COPS7B, COPS8, COPS8-DT, COPS9, COPZ1, COPZ2, COQ10A, COQ10B, COQ2, COQ4, COQ5, COQ6, COQ7, COQ7-DT, COQ8A, COQ8B, COQ9,
CORIN-AS1, CORO1A, CORO1B, CORO1C, CORO2A, CORO2B, CORO6, CORO7, CORO7-PAM16, COSMOC, COTL1, COX10, COX10-DT, COX11, COX14, COX15, COX16, COX17, COX18, COX19, COX20, COX4I1, COX5A, COX5B, COX6A1,
COX6A2, COX6B1, COX6B2, COX6C, COX6CP15, COX6CP5, COX6CP7, COX7A1, COX7A2, COX7A2L, COX7B, COX7C, COX8A, COX8CP1, COXFA4, COXFA4L2, CP, CPA1, CPA4, CPA5, CPA6, CPAMD8, CPAP, CPB1, CPB2-AS1,
CPD, CPE, CPEB1, CPEB2, CPEB2-DT, CPEB3, CPEB4, CPED1, CPLANE1, CPLANE2, CPLX2, CPLX3, CPM, CPN1, CPNE1, CPNE2, CPNE3, CPNE4, CPNE5, CPNE7, CPNE8, CPNE9, CPPED1, CPQ, CPS1,
CPSF1, CPSF2, CPSF3, CPSF4, CPSF6, CPSF7, CPT1A, CPT1B, CPT1C, CPT2, CPTP, CPVL, CPVL-AS2, CPZ, CR1, CR1L, CR559946.2, CR848007.1, CRACD, CRACDL, CRACR2A, CRACR2B, CRADD, CRAMP1, CRAT,
CRAT37, CRB1, CRB2, CRB3P1, CRBN, CRCP, CREB1, CREB3, CREB3L1, CREB3L2, CREB3L2-AS1, CREB3L4, CREB5, CREBBP, CREBL2, CREBRF, CREBZF, CREG2, CRELD1, CRELD2, CREM, CRHR2, CRIM1, CRIM1-DT, CRIP1,
CRIP2, CRIPT, CRIPTO, CRISPLD1, CRISPLD2, CRK, CRKL, CRLF1, CRLF3, CRLS1, CRMP1, CRNKL1, CROCC, CROCC2, CROCCP2, CROCCP3, CROT, CRPPA, CRPPA-AS1, CRTAC1, CRTAP, CRTC1, CRTC2, CRTC3, CRTC3-AS1,
CRX, CRY1, CRY2, CRYAB, CRYBA2, CRYBB2P1, CRYBG1, CRYBG2, CRYBG3, CRYGN, CRYGS, CRYL1, CRYM, CRYZ, CRYZL1, CRYZL2P, CRYZL2P-SEC16B, CS, CSAD, CSAG1, CSAG4, CSDC2, CSDE1, CSE1L, CSE1L-DT,
CSF1, CSF1R, CSF2, CSF3, CSF3R, CSGALNACT1, CSGALNACT2, CSGALNACT2-DT, CSHL1, CSK, CSKMT, CSMD1, CSMD2, CSMD3, CSNK1A1, CSNK1D, CSNK1E, CSNK1G1, CSNK1G2, CSNK1G3, CSNK2A1, CSNK2A2, CSNK2B, CSPG4, CSPG4P13,
CSPG5, CSPP1, CSRNP1, CSRNP2, CSRNP3, CSRP1, CSRP1-AS1, CSRP2, CSRP3, CST2, CST9L, CSTB, CSTBP1, CSTF1, CSTF2, CSTF2T, CSTF3, CSTF3-DT, CSTP2, CSTPP1, CT62, CT66, CT69, CT70, CT75,
CTAGE11P, CTB-30L5.1, CTBP1, CTBP1-AS, CTBP1-DT, CTBP2, CTBS, CTC1, CTCF, CTDNEP1, CTDP1, CTDP1-DT, CTDSP1, CTDSP2, CTDSPL, CTDSPL2, CTF1, CTH, CTHRC1, CTIF, CTLA4, CTNNA1, CTNNA1-AS1, CTNNA2, CTNNA3,
CTNNAL1, CTNNB1, CTNNBIP1, CTNNBL1, CTNND1, CTNND2, CTNS, CTPS1, CTPS2, CTR9, CTRB1, CTRB2, CTSA, CTSB, CTSC, CTSD, CTSF, CTSG, CTSH, CTSL, CTSO, CTSS, CTSV, CTSW, CTSZ,
CTTN, CTTNBP2, CTTNBP2NL, CTU1, CTU2, CTXN1, CTXN3, CTXND1, CU104787.1, CUEDC1, CUEDC2, CUL1, CUL2, CUL3, CUL4A, CUL4B, CUL5, CUL7, CUL9, CUTA, CUTALP, CUTC, CUX1, CUZD1, CWC15,
CWC22, CWC25, CWC27, CWF19L1, CWF19L2, CWH43, CXADR, CXCL12, CXCL16, CXCL2, CXCL3, CXCL5, CXCL6, CXCL8, CXCR4, CXCR6, CXorf38, CXorf58, CXXC1, CXXC1P1, CXXC4, CXXC4-AS1, CXXC5, CYB561, CYB561A3,
CYB561D1, CYB561D2, CYB5A, CYB5B, CYB5D1, CYB5D2, CYB5R1, CYB5R3, CYB5R4, CYB5R5, CYBA, CYBC1, CYBRD1, CYC1, CYCS, CYFIP1, CYFIP2, CYGB, CYLD, CYLD-AS1, CYLD-AS2, CYP11A1, CYP11B1, CYP17A1, CYP17A1-AS1,
CYP1A1, CYP1B1, CYP1B1-AS1, CYP1D1P, CYP20A1, CYP24A1, CYP26A1, CYP26B1, CYP27A1, CYP27B1, CYP27C1, CYP2AB1P, CYP2E1, CYP2J2, CYP2R1, CYP2S1, CYP2T1P, CYP2U1, CYP2W1, CYP39A1, CYP3A5, CYP3A7, CYP3A7-CYP3A51P, CYP46A1, CYP4B1,
CYP4F3, CYP4F8, CYP4V2, CYP51A1, CYP51A1-AS1, CYREN, CYRIA, CYRIB, CYSTM1, CYTH1, CYTH2, CYTH3, CYTH4, CYTIP, CYTL1, CYTOR, CYYR1-AS1, CZIB, CZIB-DT, D2HGDH, DAAM1, DAAM2, DAB1, DAB2, DAB2IP,
DACH2, DACT1, DACT3, DACT3-AS1, DAD1, DAG1, DAGLA, DAGLB, DALRD3, DANCR, DAND5, DAO, DAP, DAP-DT, DAP3, DAPK1, DAPK2, DAPK3, DARS1, DARS1-AS1, DARS2, DAW1, DAXX, DAZAP1, DAZAP2,
DBF4, DBF4B, DBH, DBH-AS1, DBI, DBIL5P, DBN1, DBNDD1, DBNDD2, DBNL, DBP, DBR1, DBT, DBX1, DCAF1, DCAF11, DCAF12, DCAF13, DCAF15, DCAF16, DCAF17, DCAF4, DCAF5, DCAF6, DCAF7,
DCAF8, DCAKD, DCBLD1, DCBLD2, DCDC1, DCDC2, DCDC2B, DCDC2C, DCK, DCLK1, DCLK2, DCLK3, DCLRE1A, DCLRE1B, DCLRE1C, DCP1A, DCP1B, DCP2, DCPH1, DCPS, DCST2, DCTD, DCTN1, DCTN2, DCTN3,
DCTN4, DCTN5, DCTN6, DCTN6-DT, DCTPP1, DCUN1D1, DCUN1D2, DCUN1D3, DCUN1D4, DCUN1D5, DCXR, DCXR-DT, DDA1, DDAH1, DDAH2, DDB1, DDB2, DDC, DDC-AS1, DDERMMAL, DDHD1, DDHD1-DT, DDHD2, DDI2, DDIAS,
DDIT3, DDIT4, DDIT4L, DDN, DDN-AS1, DDO, DDOST, DDR1, DDR2, DDRGK1, DDX1, DDX10, DDX11, DDX11-AS1, DDX11L10, DDX11L2, DDX17, DDX18, DDX19A, DDX19A-DT, DDX19B, DDX21, DDX23, DDX24, DDX25,
DDX27, DDX28, DDX31, DDX39A, DDX39B, DDX39B-AS1, DDX3X, DDX41, DDX42, DDX43P3, DDX46, DDX47, DDX49, DDX5, DDX50, DDX51, DDX52, DDX54, DDX55, DDX56, DDX59, DDX59-AS1, DDX6, DDX60, DDX60L,
DEAF1, DECR1, DECR2, DEDD, DEDD2, DEF6, DEF8, DEFA6, DEFB121, DEFB124, DEFB125, DEFB126, DEFB135, DEGS1, DEGS2, DEK, DELE1, DELEC1, DEMA1, DENND10, DENND11, DENND1A, DENND1B, DENND1C, DENND2A,
DENND2B, DENND2C, DENND2D, DENND3, DENND3-AS1, DENND4A, DENND4B, DENND4C, DENND5A, DENND5B, DENND5B-AS1, DENND6A, DENND6A-DT, DENND6B, DENR, DENRP4, DEPDC1, DEPDC1-AS1, DEPDC1B, DEPDC4, DEPDC5, DEPDC7, DEPP1, DEPTOR, DERA,
DERL1, DERL2, DES, DESI1, DESI2, DET1, DEXI, DFFA, DFFB, DGAT1, DGAT2, DGAT2-DT, DGCR2, DGCR5-1, DGCR6L, DGCR8, DGKA, DGKB, DGKD, DGKE, DGKG, DGKH, DGKI, DGKQ, DGKZ,
DGLUCY, DGUOK, DHCR24, DHCR7, DHCR7-DT, DHDDS, DHDH, DHFR, DHFR2, DHH-AS1, DHODH, DHPS, DHRS1, DHRS11, DHRS12, DHRS13, DHRS3, DHRS4, DHRS4-AS1, DHRS4L1, DHRS4L2, DHRS7, DHRS7B, DHRS7C, DHRS9,
DHTKD1, DHX15, DHX16, DHX29, DHX30, DHX32, DHX33, DHX34, DHX35, DHX36, DHX37, DHX38, DHX40, DHX57, DHX58, DHX8, DHX9, DIABLO, DIAPH1, DIAPH1-AS1, DIAPH2, DIAPH3, DICER1, DICER1-AS1, DIDO1,
DIMT1, DIMT1P1, DIO1, DIO2, DIP2A, DIP2B, DIP2C, DIP2C-AS1, DIPK1A, DIPK1B, DIPK1C, DIPK2A, DIRAS1, DIRAS2, DIRAS3, DIRC3, DIS3, DIS3L, DIS3L-AS1, DIS3L2, DISC1, DISP1, DISP2, DISP3, DIXDC1,
DKC1, DKFZP434A062, DKK1, DKK2, DKK2-AS2, DKK3, DKKL1, DLAT, DLC1, DLD, DLEC1, DLEU2, DLG1, DLG1-AS1, DLG2, DLG3, DLG4, DLG5, DLGAP1, DLGAP1-AS3, DLGAP1-AS6, DLGAP2, DLGAP3, DLGAP4, DLGAP4-AS1,
DLGAP5, DLK2, DLL1, DLL3, DLL4, DLST, DLX1, DLX2, DLX2-DT, DLX3, DLX4, DLX6, DMAC2, DMAC2L, DMAP1, DMBT1L1, DMBX1, DMC1, DMD, DMGDH, DMKN, DMPK, DMRT2, DMRTA1, DMRTA2
